Disease: alpha-thalassemia myelodysplasia syndrome
Species: Mus musculus
Database: Alliance of Genome Resources disease annotations
Description: A syndrome characterized by acquired alpha-thalassemia in association with a multilineage myelodysplasia that has material basis in somatic mutation in the ATRX gene on chromosome Xq21.1.
Identifier: DOID:0112125
Synonyms: acquired HbH disease; acquired hemoglobin H disease; alpha-thalassemia-myelodysplastic syndrome; ATMDS
Parent terms: is a X-linked monogenic disease; is a myelodysplastic syndrome; is a alpha thalassemia
Evidence codes: IEA electronic annotation

Associated genes (1):
- Atrx (ATRX, chromatin remodeler): implicated via orthology, IEA based on ATRX (Hsa)
